Relations of Homo sapiens SOBP in MSigDB transcription factor motif sets, through Pathway Commons

SOBP has its expression controlled by AHR; CDC5L; CEBPA; CEBPB; CEBPG; FOXA1; FOXF2; FOXJ2; FOXO4; GATA1; GATA6; GTF3A; HNF4A; IRF7; LEF1; LHX3; MAFG; MECOM; MEF2A; MEIS1; MTF1; MYB; MYOD1; NF1; NFE2L1.
SOBP has its expression controlled by NFE2L2; NHLH1; PAX4; PDX1; POU1F1; POU3F1; POU3F2; POU6F1; RELA; REPIN1; RFX1; STAT5A; TAL1; TCF12; TCF3; TCF4; TEF; TFCP2; VSX1; YY1; ZEB1.